GOLGA8M (Homo sapiens): relations recorded in curated interaction databases

GOLGA8M interacts with NHLRC2 (BioGRID) [PMID 30397336].